GO term: homologous chromosome pairing at meiosis
Species: Xenopus tropicalis
Database: Gene Ontology annotations
Description: The meiotic cell cycle process where side by side pairing and physical juxtaposition of homologous chromosomes is created during meiotic prophase. Homologous chromosome pairing begins when the chromosome arms begin to pair from the clustered telomeres and ends when synaptonemal complex or linear element assembly is complete.
Identifier: GO:0007129
Parent terms: is a chromosome organization involved in meiotic cell cycle; part of homologous chromosome segregation
Child terms with annotated genes: synaptonemal complex assembly (9); chiasma assembly (2)
Aspect: biological process
Evidence codes: IBA biological aspect of ancestor; IEA electronic annotation

Genes annotated directly (3):
- LOC116408313 (protein TASOR-like): acts upstream of or within, IEA
- tex15 (testis expressed 15, meiosis and synapsis associated): acts upstream of or within, IEA
- spata22 (spermatogenesis associated 22): acts upstream of or within, IEA

Genes annotated directly: involved in, IBA (11):
rnf212b, majin, psmc3ip, terb1, iho1, rnf212, terb2, six6os1, mei4, fancd2, kash5

Further genes annotated to more specific terms (9):
c4h1orf146, syce1, syce2, hormad1, tex11, trip13, sycp1, syce3, msh5
